Organism: Homo sapiens
Source: Enrichr library PFOCR Pathways 2023
Set type: genes read from a pathway figure of a published paper
Resource: https://pfocr.wikipathways.org/

Genes (19):
- ACTB (actin beta)
- APP (amyloid beta precursor protein)
- BAX (BCL2 associated X, apoptosis regulator)
- BCL2 (BCL2 apoptosis regulator)
- CAMK4 (calcium/calmodulin dependent protein kinase IV)
- CASP3 (caspase 3)
- CYFIP2 (cytoplasmic FMR1 interacting protein 2)
- DNM1 (dynamin 1)
- DPYSL2 (dihydropyrimidinase like 2)
- DPYSL3 (dihydropyrimidinase like 3)
- GAP43 (growth associated protein 43)
- HMGB1 (high mobility group box 1)
- IRF9 (interferon regulatory factor 9)
- MAP2 (microtubule associated protein 2)
- NCAM1 (neural cell adhesion molecule 1)
- PSMC3 (proteasome 26S subunit, ATPase 3)
- STAT1 (signal transducer and activator of transcription 1)
- STAT2 (signal transducer and activator of transcription 2)
- TNF (tumor necrosis factor)

Gene list: PMC3707916 F5
Study: PMC3707916
